Organism: Homo sapiens
Source: Enrichr library DSigDB
Set type: genes related to a drug: targets, kinase assay hits, perturbation signatures and literature links
Resource: http://tanlab.ucdenver.edu/DSigDB/DSigDBv1.0/

Genes (35):
- FEN1 (flap structure-specific endonuclease 1)
- RECQL (RecQ like helicase)
- EYA2 (EYA transcriptional coactivator and phosphatase 2)
- PPARG (peroxisome proliferator activated receptor gamma)
- NCOA1 (nuclear receptor coactivator 1)
- EHMT2 (euchromatic histone lysine methyltransferase 2)
- HSD17B10 (hydroxysteroid 17-beta dehydrogenase 10)
- VCP (valosin containing protein)
- MPHOSPH8 (M-phase phosphoprotein 8)
- MAPT (microtubule associated protein tau)
- CYP1A2 (cytochrome P450 family 1 subfamily A member 2)
- ESR2 (estrogen receptor 2)
- IFNG (interferon gamma)
- SLC16A1 (solute carrier family 16 member 1)
- CYP2C9 (cytochrome P450 family 2 subfamily C member 9)
- APP (amyloid beta precursor protein)
- UGT1A7 (UDP glucuronosyltransferase family 1 member A7)
- ABCB11 (ATP binding cassette subfamily B member 11)
- KDM4E (lysine demethylase 4E)
- UGT1A8 (UDP glucuronosyltransferase family 1 member A8)
- POLI (DNA polymerase iota)
- ABCC1 (ATP binding cassette subfamily C member 1 (ABCC1 blood group))
- MCL1 (MCL1 apoptosis regulator, BCL2 family member)
- POLB (DNA polymerase beta)
- POLH (DNA polymerase eta)
- ESR1 (estrogen receptor 1)
- UGT1A1 (UDP glucuronosyltransferase family 1 member A1)
- POLK (DNA polymerase kappa)
- APEX1 (apurinic/apyrimidinic endodeoxyribonuclease 1)
- UGT1A9 (UDP glucuronosyltransferase family 1 member A9)
- UGT1A10 (UDP glucuronosyltransferase family 1 member A10)
- CBX1 (chromobox 1)
- GAA (alpha glucosidase)
- BAZ2B (bromodomain adjacent to zinc finger domain 2B)
- USP1 (ubiquitin specific peptidase 1)

Set: morin CTD 00000417
